Organism: Rattus norvegicus
Source: Gene Ontology annotations
Aspect: biological process
Evidence codes: IBA biological aspect of ancestor; IEA electronic annotation; ISO sequence orthology

Genes annotated directly (6):
- Naprt (nicotinate phosphoribosyltransferase): involved in, IBA; ISO
- Nmnat2 (nicotinamide nucleotide adenylyltransferase 2): involved in, IBA; ISO
- Nmnat3 (nicotinamide nucleotide adenylyltransferase 3): involved in, IBA; IEA; ISO
- Nmrk1 (nicotinamide riboside kinase 1): involved in, IEA; ISO
- Nmrk2 (nicotinamide riboside kinase 2): involved in, IEA; ISO
- Pnp (purine nucleoside phosphorylase): involved in, IBA

Genes annotated directly: involved in, ISO (6):
- Nadsyn1 (NAD synthetase 1)
- Nampt (nicotinamide phosphoribosyltransferase)
- Nmnat1 (nicotinamide nucleotide adenylyltransferase 1)
- Slc25a51 (solute carrier family 25, member 51)
- Slc25a51l1 (solute carrier family 25, member 51 like 1)
- Slc25a52 (solute carrier family 25, member 52)

GO term: NAD+ biosynthetic process via the salvage pathway
The chemical reactions and pathways resulting in the formation of nicotinamide-adenine dinucleotide (NAD+) from vitamin B3 derivatives (including nicotinic acid (NA) and nicotinamide (NAM)), beta-nicotinamide D-ribonucleotide (NMN), nicotinamide riboside (NR) or nicotinate riboside (NAR), without de novo synthesis.
Identifier: GO:0034355
Synonyms: NAD biosynthetic process via the salvage pathway; NAD salvage; NAD salvage pathway
Parent terms: is a NAD+ biosynthetic process; is a pyridine nucleotide salvage; is a purine nucleotide salvage
